DAUDI
Homo sapiens, Harmonizome dataset CCLE Cell Line Gene Mutation Profiles

A immortal human blood cell line cell that has the characteristics: Burkitt's lymphoma. Sensitive to lymphokine-activated killer cells but resistant to natural killer cells. Back up culture of ECA3011. (Cell Line Ontology, CLO_0050991)

Set type: cell line
Association: gene-cell line associations by mutation of gene in cell line
Measurement: gene mutation by hybrid capture sequencing

Genes (134):
RAPGEF2, MAML2, GUCY2C, ASPH, MCM3AP-AS1, STRADB, CASP4, TTN, ADAM28, NR1H2, EPHA5, MYH11, PRKDC, CNTN6, ROR2, MYLK3, CTBP2, NLRP6, OBSCN, PRKCA, PHIP, EHBP1, LATS1, STAT1, TGFB2,
MYLK, ILK, ITGA10, SACS, BCR, FN1, RIMS2, PAX3, ALK, PAXIP1, DNAH8, MAPKBP1, PASK, TET2, TMEM74, BUB1, PPM1E, PIK3R4, MSH5, LAMA1, HDLBP, FANCA, CLTCL1, KSR1, DDR2,
GHR, PAK5, BICRA, CDC42BPB, KAT6B, CARD10, CREB3L2, TFDP1, ATP13A5, LRP1B, CNTRL, TMEM123, EGFR, TEC, STK36, GLG1, PPP3R1, NF2, PAPPA, MTUS2, GRIA3, NOTCH4, RECQL4, KLK7, DACH1,
WNK2, ARNT, WEE1, MAP3K14, ADAMTSL3, FANCM, NLRP3, LATS2, NCAM1, NEK1, FLI1, TNFRSF18, NOTCH1, STK24, XPO4, ITPR2, COL3A1, HGF, NPAT, TLK1, AKAP12, NCOA3, PDE4DIP, MN1, PIK3C2G,
TP53RK, ARFGEF1, VPS13B, FOXP1, FGFR3, STK31, TPM4, STK25, MAML3, ADGRG4, PRDM16, RBPJ, MECOM, MAF, ETV1, FLT3, MIEN1, APC, EPHA6, EPHA4, HIF1A, RPS6KL1, TP63, TTBK1, ADAM17,
ALPK2, RASGRF1, BAX, TAOK3, NFKBIA, NPRL2, VEGFC, TP53, SKP2
